Compound: ABIRATERONE
Species: Homo sapiens
Database: Probes & Drugs

Targets (6):
- CYP3A4 (cytochrome P450 family 3 subfamily A member 4): biochemical pActivity 5.57
- AR (androgen receptor): antagonist; drug target
- CYP11B1 (cytochrome P450 family 11 subfamily B member 1): cellular pActivity 5.79
- CYP21A2 (cytochrome P450 family 21 subfamily A member 2): biochemical pActivity 6.53
- CYP17A1 (cytochrome P450 family 17 subfamily A member 1): inhibitor; biochemical pActivity 7.2; cellular pActivity 7.45; drug target
- CYP11B2 (cytochrome P450 family 11 subfamily B member 2): cellular pActivity 5.76
